Pathway: glycine biosynthesis from serine
Species: Saccharomyces cerevisiae
Database: YeastCyc, ConsensusPathDB

Genes (2):
- SHM1 (glycine hydroxymethyltransferase SHM1)
- SHM2 (glycine hydroxymethyltransferase SHM2)
